Organism: Homo sapiens
Source: ChEA3 tissue library, upper GI
Content: genes co-expressed with the factor in samples of this tissue

Co-expressed genes (300):
RPS23P9, HNRNPA1P67, MTND2P18, MTND2P22, LSM3P5, SIRT4, RP11-350E12.5, KDM4D, CTAGE15, EXOC5, PRPS1, FRG1CP, AKAP17A, ACY3, RNF39, VAV1, AC083873.4, TRIM45, DPP4, PDIA4, GALNT4, DND1, GOLT1B, TMEM163, PNRC1,
CTAGE4, KCNG4, ARHGAP18, DNAL4, LRP11, UMPS, OXTR, RP11-481E4.1, MAPKAPK5, RBFOX1, KIAA1143, RP3-520B18.1, PRR23C, OGA, SNX8, RPL17P22, EXOG, LSM1, RPL36AP26, AC010287.1, RSBN1L, MYLK3, CGNL1, NUP155, RP11-542C16.2,
UPF3AP3, ADRA1A, SSBP1, RP5-827C21.1, GPR20, NBN, SNX10, RP11-369G6.2, ORMDL3, ZSCAN2, FAR2P3, CACNA1F, RP11-159H3.1, PSMD12, PLAAT1, GDAP1L1, APOBEC3C, AC141586.5, RP11-12A20.6, SRRT, VAX1, SSX1, QTRT1, PICK1, RNF187,
PCYT1B, PLVAP, LIN7B, RP11-29O13.1, NACA2, FBH1, GABRA4, PTK7, CNR2, ZNF185, AC007906.1, ENSA, DACH1, GRK2, ATXN1, RP4-778K6.1, FYRD1, PCDHB12, PGBD2, BPTF, GOLGA5, LGSN, SERPING1, TMCO5B, SNX15,
KRIT1, CYP21A1P, RNF170, SHISA5, SS18, SBNO1, CYTH2, DDX39A, ZFP42, CADM2, ZMYND19, HSF2, MOBP, HIVEP1, GNAI2, CD99, RP11-466H18.1, AC023491.2, EEF1A1P9, RP11-167N24.3, TGOLN2, IMPACT, PPP1R3B, PDP2, GRM3,
COPA, LETMD1, VCL, PSMD5, GALM, TXNRD2, STRN3, CYRIB, GRAMD1A, CD3G, PCDH17, ETF1P2, MEX3A, LGI1, PDS5B, MTND4LP5, BCL2L2, TEFM, MT-ND4L, AC002310.17, PAFAH1B3, VPS26A, RPL13P6, CLIC2, RSRP1,
TRIP6, STRADA, RP11-353H3.1, HCK, DTX3L, TARM1, MRPL35, RP11-467L13.5, SULF1, RIPOR1, NCK2, RP4-706A16.3, CCDC77, LZIC, PITPNM3, PABPC3, EIF5AL1, ZNF548, BCAS3, HNRNPLL, CRLF3, AC091492.2, GAS1, PDLIM7, SLC22A9,
ZNF101, ATP5F1AP10, UBE3B, LURAP1L, KANK3, RPL17P41, PPP2R3A, RPS21, RPL31P61, PTMAP4, PLP2, NAALADL2, LYST, TMX4, PPP2R2D, RP11-364B6.2, RHOH, ACBD5, AL645728.1, AQP1, PCMTD2, TTYH3, CHD3, UBA1, NBPF3,
RBM20, ST6GALNAC3, CHPF, TPCN2, RPL5P4, NDUFB9, FAM90A2P, SNRPD2, FAM180B, CIC, KIF5B, CAPN8, NRDE2, TCHP, DCAF4L1, NDUFB4, RORC, OPCML, C19orf73, TLE4, TWSG1, CNKSR3, ANGPTL3, C1GALT1, BNIPL,
MGAT2, ACTL6A, GNG2, MTATP8P2, COX18, ANKS1A, ANGEL2, TMEM183A, YAF2, FAM133A, RP11-435I10.4, GTF2A2, RP11-564A8.4, TMPRSS4, SEC24D, PNPLA4, ASB9, CTD-2568A17.1, SLC12A6, IFT80, SLC35F6, ASB11, PARP4, CAMKK1, NIFK,
IFT172, NACA4P, BLOC1S1, CLCN3P1, MTND4LP30, PGAM1, SEC11C, RP11-50D9.1, SOX7, RWDD2A, SMARCC1, RPUSD4, RP11-567M21.3, BCLAF1, RPL9P8, MAGEB3, VPS13C, MMADHC, PTGES3L, NAP1L6P, VGLL4, WDR47, CCDC180, ZNF177, NDN,
CCDC138, PRR13, GPR171, SLC2A9, ZNF480, ZNF92, SCGB2B2, SEC62, ATP11C, GATAD2B, ARHGEF15, THOC5, MYLK, BCKDHB, IGDCC3, IGSF9, FGFR1, MSANTD3-TMEFF1, SPECC1L, ITSN2, UBE2L5, PYROXD1, SLC9A4, RFX6, ADAM32

Transcription factor: CSRNP2 (cysteine and serine rich nuclear protein 2)
